Organism: Homo sapiens
Source: CellMarker 2.0
Tissue: Olfactory neuroepithelium
Condition: normal

Marker genes (3):
- CX3CR1 (C-X3-C motif chemokine receptor 1): experiment (PMID 32066986)
- FCG3RA: experiment (PMID 32066986)
- FGFBP2 (fibroblast growth factor binding protein 2): experiment (PMID 32066986)

Cell type: Natural killer cell, Olfactory neuroepithelium
Cell Ontology: CL:0000623
Papers: Single cell analysis of olfactory neurogenesis and differentiation in adult humans. Nature neuroscience 2020 (PMID 32066986)
